Structure: hindbrain roof plate
Species: Mus musculus
Database: Alliance of Genome Resources curated wild-type expression
Identifier: EMAPA:32899
Parent terms: is a brain roof plate; part of hindbrain
Child terms with annotated genes: myelencephalon roof plate (4); rhombomere roof plate (10)
Aspect: anatomical structure

Genes expressed here (26):
- Alkbh1 (alkB homolog 1, histone H2A dioxygenase): (TS19, RNA in situ) PMID:21072209
- Bambi (BMP and activin membrane-bound inhibitor): (TS17, RNA in situ) PMID:33892704; (TS19, RNA in situ) PMID:33892704
- Bmp6 (bone morphogenetic protein 6): (TS17, RNA in situ) PMID:1893873
- Bmp7 (bone morphogenetic protein 7): (TS17, RNA in situ) PMID:7605753
- Cenpu (centromere protein U): (TS19, RNA in situ) PMID:15116101
- Col2a1 (collagen, type II, alpha 1): (TS19, RNA in situ) PMID:9119111
- Dab2 (disabled 2, mitogen-responsive phosphoprotein): (TS19, immunohistochemistry) PMID:18680569; (TS17, immunohistochemistry) PMID:18680569
- Dll3 (delta like canonical Notch ligand 3): (TS17, RNA in situ) PMID:11118901
- Enpp2 (ectonucleotide pyrophosphatase/phosphodiesterase 2): (TS17, RNA in situ) PMID:17366625
- Ezr (ezrin): (TS19, RNA in situ) PMID:15465499
- Fam181b (family with sequence similarity 181, member B): (TS18, RNA in situ) PMID:26407640; (TS17, RNA in situ) PMID:26407640
- Gdf7 (growth differentiation factor 7): (TS17, RNA in situ) PMID:15975937; (TS17, RNA in situ) PMID:20498066
- Igsf8 (immunoglobulin superfamily, member 8): (TS17, RNA in situ) PMID:12595239
- Lmx1a (LIM homeobox transcription factor 1 alpha): (TS17, RNA in situ) PMID:16364898; (TS19, RNA in situ) PMID:16364898
- Mir449a (microRNA 449a): (TS17, RNA in situ) PMID:19056356
- Msx1 (msh homeobox 1): (TS19, RNA in situ) PMID:16364898; (TS17, RNA in situ) PMID:16364898
- Ncam1 (neural cell adhesion molecule 1): (TS17, immunohistochemistry) PMID:8719347
- Pknox2 (Pbx/knotted 1 homeobox 2): (TS17, immunohistochemistry) PMID:12412021
- Pthlh (parathyroid hormone-like peptide): (TS17, RNA in situ) PMID:8840192; (TS19, RNA in situ) PMID:8840192
- Rspo1 (R-spondin 1): (TS17, RNA in situ) PMID:17035101
- Sox9 (SRY (sex determining region Y)-box 9): (TS19, RNA in situ) PMID:9119111
- Spred2 (sprouty-related EVH1 domain containing 2): (TS19, knock-in reporter) PMID:20882678
- Tgif1 (TGFB-induced factor homeobox 1): (TS19, RNA in situ) PMID:29391420
- Wls (wntless WNT ligand secretion mediator): (TS19, knock-in reporter) PMID:25209290; (TS17, knock-in reporter) PMID:25209290
- Zic2 (zinc finger protein of the cerebellum 2): (TS17, immunohistochemistry) PMID:12799086
- Zic4 (zinc finger protein of the cerebellum 4): (TS17, RNA in situ) PMID:15895369

Further genes annotated to more specific terms (11):
Crabp1, Dscam, Msx2, Pax2, En2, Erbb4, Fgf15, Tubb3, Bmp5, Bmp4, Pcp4l1
